# thermoception (GO:0050955)

Organism: Homo sapiens
Source: miEAA, GO Annotations indirect mature

microRNAs (31):
hsa-let-7e-5p, hsa-miR-1228-3p, hsa-miR-1247-3p, hsa-miR-1285-3p, hsa-miR-1827, hsa-miR-1910-3p, hsa-miR-192-5p, hsa-miR-196a-3p, hsa-miR-215-5p, hsa-miR-298, hsa-miR-3187-5p, hsa-miR-3612, hsa-miR-455-3p, hsa-miR-4793-3p, hsa-miR-495-5p, hsa-miR-508-5p, hsa-miR-5189-5p, hsa-miR-612, hsa-miR-6499-3p, hsa-miR-650, hsa-miR-6511a-5p, hsa-miR-6512-3p, hsa-miR-6516-5p, hsa-miR-661, hsa-miR-6720-5p,
hsa-miR-6807-5p, hsa-miR-6849-3p, hsa-miR-6860, hsa-miR-766-3p, hsa-miR-7703, hsa-miR-939-3p
